Organism: Homo sapiens
Source: Gene Ontology annotations
Aspect: molecular function
Evidence codes: IBA biological aspect of ancestor; IDA direct assay; IEA electronic annotation; IMP mutant phenotype; ISS sequence or structural similarity; NAS non-traceable author statement; TAS traceable author statement

Genes annotated directly (15):
- GABRA1: enables, IDA (part of synaptic transmission, GABAergic; has input chloride; has output chloride) PMID:23909897; TAS PMID:2465923; IDA PMID:30602789; IEA; 1 more
- GABRA3: enables, IDA PMID:16412217; IEA; ISS
- GABRA5: contributes to, IBA | enables, IEA; ISS
- GABRB1: enables, IDA PMID:16412217; IEA; ISS; IBA
- GABRB2: enables, TAS PMID:8264558; IEA; ISS; IBA
- GABRB3: enables, IDA (part of synaptic transmission, GABAergic; has output chloride) PMID:14993607; TAS PMID:1664410; IMP PMID:22303015; IDA PMID:30602789; 3 more
- GABRD: enables, TAS PMID:2176788; IEA; IBA
- GABRE: enables, IDA PMID:16412217; IDA PMID:9882711; IEA
- GABRG2: enables, IDA (part of synaptic transmission, GABAergic; has output chloride) PMID:14993607; IDA PMID:30602789; IEA; ISS
- GABRG3: contributes to, IBA | enables, IEA; ISS
- GABRP: contributes to, IEA | enables, IDA PMID:10462548; TAS PMID:9182563; IEA; IBA
- GABRQ: enables, IDA PMID:16412217; IEA; IBA
- GABRR1: enables, TAS PMID:1849271; IEA; ISS; IBA
- GABRR2: enables, TAS PMID:1315307; IEA; ISS; IBA
- GABRR3: enables, NAS PMID:10542332; ISS; IBA; IEA

Genes annotated directly: contributes to, IBA | enables, IEA (4):
GABRA2, GABRA4, GABRA6, GABRG1

Complexes and other annotated entities (18):
- GABA-A receptor, alpha-5/beta-3 complex: enables, IDA PMID:30140029
- GABA-A receptor, alpha-6/beta-3/delta: enables, NAS PMID:28528665
- GABA-A receptor, alpha1-alpha2-beta1-beta2-gamma2: enables, NAS PMID:29950725
- GABA-A receptor, alpha1-alpha2-beta2-beta3-gamma2: enables, NAS PMID:29950725
- GABA-A receptor, alpha1-alpha2-beta2-gamma2: enables, NAS PMID:29950725
- GABA-A receptor, alpha1-alpha2-beta3-gamma2: enables, NAS PMID:29950725
- GABA-A receptor, alpha1-alpha3-beta2-gamma2: enables, NAS PMID:29950725
- GABA-A receptor, alpha1-beta1-beta2-gamma2: enables, NAS PMID:29950725
- GABA-A receptor, alpha1-beta2-beta3-gamma2: enables, NAS PMID:29950725
- GABA-A receptor, alpha1-beta2-delta: enables, NAS PMID:18204487
- GABA-A receptor, alpha1-beta2-gamma2: enables, IDA PMID:29950725
- GABA-A receptor, alpha1-beta3 complex: enables, IDA PMID:35140402
- GABA-A receptor, alpha1-beta3-gamma2: enables, IDA PMID:30602789
- GABA-A receptor, alpha3-beta3-theta: enables, NAS PMID:34417930
- GABA-A receptor, alpha4-beta3-delta: enables, IDA PMID:35355020
- GABA-A receptor, alpha6-beta2-delta: enables, NAS PMID:28528665
- GABA-A receptor, alpha6-beta3-gamma2: enables, NAS PMID:34417930
- GABA-A receptor, beta3-gamma2 complex: enables, NAS PMID:35355020

GO term: GABA-A receptor activity
Combining with the amino acid gamma-aminobutyric acid (GABA, 4-aminobutyrate) to initiate a change in cell activity. GABA-A receptors function as chloride channels.
Identifier: GO:0004890
Synonyms: ionotropic GABA receptor activity
Parent terms: is a GABA receptor activity
